Set: macular corneal dystrophy
Species: Homo sapiens
Database: Harmonizome dataset DISEASES Text-mining Gene-Disease Association Evidence Scores
Description: A corneal dystrophy that is characterized by corneal haze, bilateral loss of vision, eventually necessitating corneal transplantation resulting from progressive punctate opacities in the cornea. (Human Disease Ontology, DOID_2565)
Set type: disease
Association: gene-disease associations from automated text-mining of biomedical literature
Measurement: association by text-mining

Genes (16):
- CHST6 (carbohydrate sulfotransferase 6)
- GLYCAM1 (glycosylation dependent cell adhesion molecule 1 (pseudogene))
- CHST1 (carbohydrate sulfotransferase 1)
- CHST5 (carbohydrate sulfotransferase 5)
- TGFBI (transforming growth factor beta induced)
- LUM (lumican)
- KRT12 (keratin 12)
- COL8A2 (collagen type VIII alpha 2 chain)
- KRT3 (keratin 3)
- GSN (gelsolin)
- VSX1 (visual system homeobox 1)
- LCAT (lecithin-cholesterol acyltransferase)
- IDS (iduronate 2-sulfatase)
- GLB1 (galactosidase beta 1)
- DCN (decorin)
- GGT2P (gamma-glutamyltransferase 2, pseudogene)
